Relations of Homo sapiens MRPL18 in MSigDB transcription factor motif sets, through Pathway Commons

MRPL18 has its expression controlled by E2F1.